Organism: Homo sapiens
Source: CellMarker 2.0
Tissue: Lung
Condition: normal

Marker genes (1):
- NOS2 (nitric oxide synthase 2): experiment (PMID 31060902)

Cell type: Pro-inflammatory M1 macrophage, Lung
Papers: The Notch ligand DNER regulates macrophage IFNγ release in chronic obstructive pulmonary disease. EBioMedicine 2019 (PMID 31060902)
